Organism: Homo sapiens
Source: Enrichr library Elsevier Pathway Collection
Set type: genes taking part in a curated pathway
Resource: http://www.transgene.ru/disease-pathways/

Genes (13):
- AKT1 (AKT serine/threonine kinase 1)
- ATP2B1 (ATPase plasma membrane Ca2+ transporting 1)
- ATP8A1 (ATPase phospholipid transporting 8A1)
- BAD (BCL2 associated agonist of cell death)
- BAX (BCL2 associated X, apoptosis regulator)
- CYCS (cytochrome c, somatic)
- NFKBIA (NFKB inhibitor alpha)
- NOS2 (nitric oxide synthase 2)
- PARP1 (poly(ADP-ribose) polymerase 1)
- PDPK1 (3-phosphoinositide dependent protein kinase 1)
- PLCG1 (phospholipase C gamma 1)
- SLC8A1 (solute carrier family 8 member A1)
- SOD2 (superoxide dismutase 2)

Gene set: Ca2+ Cytosolic Overload
